Transcription factor: BARX2 (BARX homeobox 2)
Species: Homo sapiens
Database: ChEA3 tissue library, heart
Content: genes co-expressed with the factor in samples of this tissue

Co-expressed genes (299):
SLC35D3, OBP2A, PLAC1, GRID1, GPX7, SP6, CPXM1, ZFPM1, COL18A1, CNTN6, REC8, HCRT, STOML3, PCDHGA10, PCDHGB6, SLITRK1, SLC29A4, ADGRG6, NPPC, SOX12, SLC25A6, KLHL4, EMILIN2, C1QTNF6, GREP1,
PAK4, TMEM178A, MMP11, DPYSL5, SLC25A5, COL26A1, LAMA5, AQP6, TTYH3, RD3, HMSD, COX6A1P2, KRT77, SLC27A3, MEIOSIN, MRAP2, GAS2L1P2, AC016708.2, MYL7, FOXP4, COL9A3, TRIM50, NT5DC4, CADM4, SNAP25,
GDF2, GRM2, GS1-184P14.2, CLEC2L, HBZ, EFNB3, DRD1, ISYNA1, GALNT9, CSPG5, CTD-2313D3.1, EVX2, B4GALNT3, IRF2BPL, PRR5, MIR1915HG, TYMS, RPL41P2, CTXN1, ERF, HEY2, KLHDC8A, Z83313.1, FZD9, EFNB2,
BCAR1, CACNA1G, TRH, TK1, ST3GAL2, RP11-159J3.1, TRIM9, SMPD3, HUNK, RPS4X, NUP62, TEAD3, TMEM132A, DOT1L, FZD2, SPSB4, PLVAP, MEX3A, PTPRU, AL034550.1, RARA, SLITRK2, CELSR1, NELFA, TNNI1,
GATA4, PWWP3B, AD000091.3, MYL4, UNK, CRIP1, NYNRIN, CASZ1, MMP15, ITM2C, BCAM, RADIL, RP11-692N5.2, NPNT, FAM171A2, MARCKSL1, NISCH, SYT9, CYFIP2, RAI1, GALE, KHSRP, BEX1, RTL8B, DHDH,
REN, AGRN, FANCE, LIMD2, USP22, SMARCB1, CORO6, SYNGAP1, NOTCH1, MDFI, VASH1, NAA40, ZNF496, PAFAH1B3, PTOV1, LCN1, SSTR3, DNMT3A, ACTC1, CGNL1, ADGRA2, WDR6, TMEM163, PENK, PBX2,
ANO4, CCKAR, PI4KA, STK39, SMTNL2, TMC6, DCAF12L2, FXYD6, GPR173, RGS12, TRIM24, LRATD2, SUCNR1, TMPOP2, IFNL4, RASSF5, FOXO6, DMRTC1B, CXXC5, SMARCA1, RP11-350D17.3, COLEC11, BMP7, ASPNAT, ZNF467,
PRMT6, NRG3, CTB-60B18.23, OTOF, PFKP, LRRC41, SIPA1L2, GGTLC3, HMGA2, SEMA3A, DCHS1, CPSF1, MEIS2, H1-0, BICDL1, SSBP4, HGFAC, USP11, AMBRA1, HBE1, LRFN1, PCDHB10, HDAC6, RCSD1, PLXNA4,
LRRC10, RBM23, FGF13, MARK4, RP11-106M3.5, QPRT, NICOL1, SF3A2, COL4A5, FOXRED2, CIC, QARS, RAVER1, ICAM4, DUSP16, DHX30, SMIM45, SREBF2, ZCCHC12, HNRNPUL1, TMEM120B, MYRF, MDGA2, HEPH, LEFTY2,
CRTC1, RPL37P6, STRN4, SLCO6A1, MYCN, TMEM179, LLGL2, ZBTB12, ARHGAP39, CYTH2, TSPYL3, CES5AP1, RIBC2, FOXM1, RPE65, PNMA1, CDC25B, KRT19P1, LLGL1, LMO4, SMARCD3, MYO18A, AHDC1, KRT8, CENPVL3,
DPF1, AMHR2, HSF5, SNCAIP, ST6GALNAC5, AGXT, CTD-2318O12.1, NECTIN2, EFTUD2, BIK, EPS8L1, RTKN, NAT14, TSC22D2, GATA5, SCT, RNF8, RP5-1009N12.1, KLK6, ERBB2, RNF207, GTSE1, CENPM, PRICKLE1, IRGM,
TENM3, SLC12A9, ZNF618, NXPH2, DENND5B, INTS6L, SUGP2, GJB7, NUP210, DCAF7, VARS2, CBFA2T2, H3-3A, HCN4, HIP1, PIAS4, SMARCA4, MATCAP1, PIK3R2, KCTD15, RP11-435I10.5, CHTF18, RP11-60C6.5, CMTM3
